MRF binding
Danio rerio, Gene Ontology annotations

Binding to Myogenic Regulatory Factor (MRF), a member of the basic Helix-Loop-Helix (bHLH) superfamily of transcription factors.

Identifier: GO:0043426
Parent terms: is a bHLH transcription factor binding
Aspect: molecular function
Evidence codes: IEA electronic annotation

Genes annotated directly (1):
- kdm1a (lysine demethylase 1a): enables, IEA
